NFE2L3 (NFE2 like bZIP transcription factor 3)
Homo sapiens, ChEA3 tissue library, lymphatic

Content: genes co-expressed with the factor in samples of this tissue

Co-expressed genes (300):
PALM2AKAP2, CDK13, ITPR2, CLEC1A, PWWP2A, SMURF2, USP25, STAM2, NLGN4Y, SRP9P1, STRN, TMEM65, DNAJC13, MCFD2, QKI, ZC3H7B, HMGN2P6, TRIM44, RNF169, SNX13, HHIP, CTD-2269E23.2, ARHGAP24, ARFGEF1, DICER1,
MAP4K4, IPO7, BBS10, HNRNPA3P10, FDX1P1, MARCKS, MRPL50P2, AC023283.1, ANKRD1, GXYLT1, SCAF11, USP48, PCDHGA11, FGF14, SLC12A2, HOXB8, PTX3, E2F6P2, TOP2B, RTL10, WASHC4, RP11-1012A1.7, COX6A1P2, ASAP1, CLDN11,
OTOF, GLCE, STK32B, CCNYL1, SORBS2, CDV3, PRSS12, PPP2R5E, DIS3, UQCRBP1, CHD8, MAB21L2, HMGA1P1, OR7E39P, RP11-466H18.1, BMP4, GNAI2, KTN1, ADGRL4, RPL36AP41, EEA1, CHCHD4P4, PHF20L1, RP11-598P20.5, FLI1,
IGF2BP2, ANKRD26P1, ZNF644, BRWD3, RP11-212D19.4, PKN2, DLG1, RP11-403B2.10, CRIM1, WNK4, RP3-399J4.2, XXYLT1, MGA, RPL36AP55, SCAF8, CEP295, CEP170, CEP55, SYNCRIP, ATP11B, TGFBR2, AL050303.11, PCNX4, C1GALT1P2, CEP290,
DDAH1, LAMP3, FLRT2, DNM1P47, RP13-444K19.1, VPS13C, ARHGAP26, ANLN, SKIC3, TXNP5, ATP6V1G3, HSP90AB2P, GOLGA4, ABI3BP, NRAS, TNRC6A, FRMD4A, FTH1P15, BTBD10, INKA2, GSK3B, VPS54, DOP1A, PURG, SLC6A4,
AWAT2, POLR3G, MAP7D3, ANP32AP1, ZMYND8, SLC24A1, PSME4, ZBTB18, PSD3, ITGA6, CCDC50, USP32, SNRPEP4, ICE1, PSMD12P1, RANP1, TMX2P1, SCRN1, MTMR10, TMCC1, UBE2SP1, KRR1, TRIM24, AC009065.1, COPG2,
IPMK, ATP7A, ACER3, RPL12P25, AC005740.3, RPL6P27, GNRHR2P1, L3MBTL3, ZNF510, AGPS, SACS, CTD-2245F17.3, BOD1L1, PRR11, MAN1A2, ATRX, PTPRK, CACNG6, RPL37P6, CMIP, ZNF12, ZNF286A, WDR11, PAQR3, RALGAPB,
GS1-184P14.2, DNAJC10, ADAM9, ADAMTS18, MOSPD2, ARSJ, GAB2, CDH5, RP11-51F16.8, SMAD4, HOXA4, BCAR1P2, ARHGAP5, ITGA2, SUDS3, C6orf120, MYO5A, DAB2, TASOR, LPGAT1, RPL13AP5, RPS26P6, BTBD1, PPBPP2, RPSAP73,
PGBDF, RP11-3J10.7, AP3B1, SLK, RP3-382I10.7, ZFP91, CKS1BP3, PPP6R3, APPL1, BTBD7, RHOQP1, FUBP1, KIF20A, NLN, AP000275.65, RIMBP3C, SLC2A7, RP11-58A17.2, MSANTD3, MTND5P5, HOMEZ, KRIT1, EDN1, ATF6, BRWD1,
UGGT1, RP11-15J10.8, ENKUR, RP11-198M15.1, GALNT1, FGF13, HAUS6, CTD-2135J3.4, CHD1, PDS5A, ROBO4, SCD5, UBXN7, ZNF37A, RP11-137J7.3, HNRNPA3P3, PCDHGA9, SUMO1P4, BIRC6, RP11-216L13.17, PRP4K, ROCK2, AC098817.5, SETP12, NUP205,
UBR5, SP3, ZNF197, RP11-334A14.2, PDSS1, TECPR2, HOXA2, RB1CC1, KDM1A, ZFP62, INTS2, HSPE1P3, CHML, CLCN4, UTRN, CAPN7, SMARCAD1, RGS4, FNDC3B, LIG4, RP5-961K14.1, HERC4, AGPAT3, RET, KHSRPP1,
PHKA1P1, PCDHGB7, CBX1P1, USP34, TNFRSF21, CNOT6, ZNF678, XPOT, DENND5B, TEX35, PLAG1, CD2AP, RP11-805F19.4, SLC36A1, HMGB1P4, CCNJ, NBAS, ERBIN, AF228730.13, ANKRD33B, GKN2, PRRG1, AGFG1, KIF20B, CLN5
